# Mfsd7b

Organism: Mus musculus
Source: miEAA, miRTarBase mature

microRNAs (2):
- mmu-miR-466q
- mmu-miR-654-3p
